Organism: Homo sapiens
Source: Enrichr library Jensen DISEASES
Set type: genes associated with a disease
Resource: http://diseases.jensenlab.org/

Genes (20):
AFF2 AR ATN1 ATXN2 ATXN3 BAIAP2 BAIAP2L1 DLL1 FGF14 FXN HTT JPH3 KCND3 PLEKHG4 PPP2R2B RERE SLC45A1 TBP TK2 TMEM185A

Gene set: dentatorubral-pallidoluysian atrophy
